GO term: histidyl-tRNA aminoacylation
Species: Bos taurus
Database: Gene Ontology annotations
Description: The process of coupling histidine to histidyl-tRNA, catalyzed by histidyl-tRNA synthetase. The histidyl-tRNA synthetase is a class-II synthetase. The activated amino acid is transferred to the 3''-OH group of a histidine-accetping tRNA.
Identifier: GO:0006427
Parent terms: is a tRNA aminoacylation for protein translation
Aspect: biological process
Evidence codes: IBA biological aspect of ancestor; IEA electronic annotation; ISS sequence or structural similarity

Genes annotated directly (2):
- HARS1 (histidyl-tRNA synthetase 1): involved in, IEA; ISS; IBA
- HARS2 (histidyl-tRNA synthetase 2, mitochondrial): involved in, IEA; IBA
